peptidase activator activity
Macaca mulatta, Gene Ontology annotations

Binds to and increases the activity of a peptidase.

Identifier: GO:0016504
Parent terms: is a enzyme activator activity; is a peptidase regulator activity
Child terms with annotated genes: peptidase activator activity involved in apoptotic process (6); deubiquitinase activator activity (6); endopeptidase activator activity (23)
Aspect: molecular function
Evidence codes: IBA biological aspect of ancestor; IEA electronic annotation

Genes annotated directly (3):
- PCOLCE2 (procollagen C-endopeptidase enhancer 2): enables, IBA; IEA
- PSME4 (proteasome activator subunit 4): enables, IEA; IBA
- PCOLCE (procollagen C-endopeptidase enhancer): enables, IBA; IEA

Genes annotated directly: enables, IEA (5):
- CFLAR (CASP8 and FADD like apoptosis regulator)
- FBLN1 (fibulin 1)
- FN1 (fibronectin 1)
- PRSS22 (serine protease 22)
- SVBP (small vasohibin binding protein)

Further genes annotated to more specific terms (34):
AIM2, APAF1, APH1A, APH1B, ATP2A3, BAD, CASP8, CTSC, CTSH, DMPK, FURIN, LGMN, LOC718576, LOC718594, MALT1, MEN1, NCSTN, NKX3-1, NLRC4, NLRP1, NRDC, PSENEN, PSMD14, PSME1, PSME3,
PYCARD, ROCK2, SFRP2, TANK, TIFAB, VCP, VSIR, WDR20, WDR48
